collagen type VI trimer
Danio rerio, Gene Ontology annotations

A collagen heterotrimer containing type VI alpha chains in alpha1(VI)alpha2(VI)alpha3(VI) trimers; type VI collagen triple helices associate to form beaded fibrils.

Identifier: GO:0005589
Parent terms: is a von-Willerbrand-factor-A-domain-rich collagen trimer; is a extracellular protein-containing complex; part of collagen beaded filament
Aspect: cellular component
Evidence codes: IEA electronic annotation

Genes annotated directly (1):
- col6a4a (collagen, type VI, alpha 4a): part of, IEA
